HOXC8 (homeobox C8)
Homo sapiens, ChEA3 tissue library, fibroblast

Content: genes co-expressed with the factor in samples of this tissue

Co-expressed genes (300):
HOXC6 EN1 HOXC4 HOXC5 NFIX TENM2 NRN1 TAFA5 HOXD4 SGCD BMPER IRX1 ISLR TBX1 HTRA1 HSPB7 KCNK2 SLIT3 XG WIPF1 RP11-834C11.12 ADAMTSL1 GREM2 ADCY7 MYO1D
TMEM119 FOXD1 DAB2 HOXB8 HOXD8 ITGB5 CYB5R3 FAM180A IRX2 SERTAD2 GDNF C11orf87 ITGA11 METRNL PLPP3 ITGBL1 AC009336.19 CTSZ MXRA7 CYTH3 IRX5 PLBD2 FYN LOX IRS2
SETD7 TIMP2 RECK EMP1 CD109 HSPB6 MMP2 SIRPA COL6A1 CD68 CERCAM SP9 VSTM4 MBD2 WIZ NDST1 PACS1 CCDC80 CTDNEP1 LTBP2 AHNAK2 JDP2 FN1 PAM MAMLD1
STS RXRA PEA15 AK5 BACE1 RCN3 SWAP70 SORCS2 HOXC9 SSC5D SYNC TRAM2 GALNT15 ATF5 LRRC15 JCAD COMP LAMP1 PGRMC2 ATP8B2 ZBTB7A SKI EMILIN2 ADAM12 ARHGAP35
CRYAB ZNF503 COL6A2 DIRAS1 MLLT1 FKBP9 MYO1E ITGB2 TRAK1 LRRC32 FGFRL1 GREM1 EHBP1 MAN2B2 LRP10 MN1 TENM3 TWIST2 HOXC10 MAP4K4 PCDHGC3 CSF1 RIN3 RAD23B RP11-805F19.4
PPDPF ESYT2 MXRA5 VIM SNX9 RCAN2 SELENON ZHX3 CYBRD1 NFASC IL20RB HOXD3 NUCB1 CTDSP1 TNRC18 ZBTB4 IL21 VEGFB FLRT2 STAT6 CLEC2B ADAMTS5 TGFBR3 LRRN4CL TTC7A
RIPOR1 FBLN2 ADRA2A SH2D4A SYNPO2 CIZ1 ZNF358 NFIC TNFSF12 TLN2 RPS6KA2 NATD1 RAB11FIP5 BAIAP2L2 LIMA1 NDNF CTSB MAP3K3 ABCA2 ERGIC1 AP2A2 PRRX1 CCDC92 IQSEC1 MARCO
TGFB1 LOXL1 CNTN3 OPCML SMPD1 GREB1L ATP10A CSMD2 PIP5K1C SHISAL1 PARVB NRBP2 EPB41L1 TMEM50A WASF2 LRP3 SNX33 C6orf89 FOXL2 TNS1 RRAS2 NKX2-6 CLEC2A DPT MFAP5
APLP2 DLST CDC14B TESK1 GDPD5 SLC49A3 VASN COL8A1 RAB35 BCL9L RTL5 PTPRM DSE GRINA FUCA1P1 TFE3 FAM20B FAM3C2P SRC COL12A1 SH3PXD2B MAN1A1 ADAMTSL4 COL8A2 WDTC1
SASH1 UBXN6 RAB11FIP3 CPXM2 MEF2D MGAT4B AC073621.2 FBLN5 NR3C1 PCDHGB7 RANBP9 APPL2 EHD2 RHOQ SH3D19 DNM1 MAST2 RABGAP1 AC138969.4 HOXB3 ENPP2 RARA BRI3 PTPN21 CD99L2
ST8SIA2 TOM1 FBN1 TMEM47 ARHGAP21 HHIPL1 CCN5 ZMIZ2 LAMB2 PAFAH1B1 TGFBR2 PLEKHM2 PXDC1 ANTXR1 ALDH1L2 CCN4 HMOX1 UBL3 IRX2-DT MAPKAP1 BACE2 MTSS2 LRP1 CDC42BPB VDR
NTN1 CLMP ZBTB47 MARK4 FTH1P7 BTBD2 PIGZ LYNX1 PCDHGA11 GNA11 TMEM250 LPXN PRKACA ABI3BP ERF PPFIBP1 CLSTN1 IGFBP3 EVC SERPINE2 RAB3IL1 NDRG1 DLGAP4 MARCHF4 KCNK15
